Organism: Homo sapiens
Source: Alliance of Genome Resources disease annotations
Evidence codes: IAGP association of genotype and phenotype; IDA direct assay; IEA electronic annotation; IMP mutant phenotype

Associated genes (14):
- A2M (alpha-2-macroglobulin): implicated via orthology, IEA based on A2m (Rno)
- ABO (ABO, alpha 1-3-N-acetylgalactosaminyltransferase and alpha 1-3-galactosyltransferase): implicated, IDA PMID:3136561
- AK1 (adenylate kinase 1): implicated, IAGP PMID:10233365
- ALAS2 (5'-aminolevulinate synthase 2): marker via orthology, IEA based on Alas2 (Rno)
- CD59 (CD59 molecule (CD59 blood group)): implicated, IAGP
- FCGR2A (Fc gamma receptor IIa): implicated, IMP PMID:15982355
- G6PD (glucose-6-phosphate dehydrogenase): implicated via orthology, IEA based on g6pd (Dre)
- GCLC (glutamate-cysteine ligase catalytic subunit): implicated, IAGP PMID:10733484
- GPX1 (glutathione peroxidase 1): implicated, IAGP
- HMOX1 (heme oxygenase 1): implicated, IAGP
- HP (haptoglobin): implicated, IAGP PMID:16637741
- ITPA (inosine triphosphatase): implicated, IAGP PMID:23933495; IAGP PMID:21274861
- PGK1 (phosphoglycerate kinase 1): implicated, IAGP PMID:16740138
- RHAG (Rh associated glycoprotein): implicated, IAGP PMID:10467273

Further genes annotated to more specific terms (120):
ACKR1, ADAMTS13, ADD2, ALAD, ALB, AMMECR1, ANK1, APOB, APOE, ATP11C, ATRX, BCL11A, C1GALT1C1, C3, C5, CCL2, CD36, CD40LG, CD46, CDAN1, CDIN1, CFB, CFH, CFHR1, CFHR3,
CFI, COL1A1, CTLA4, CTTN, CXCR4, CYB5A, CYB5R1, CYB5R2, CYB5R3, CYP2C19, DIAPH3, EPB41, EPB42, EPHB4, F2, F3, GATA1, GCH1, GH1, GP1BA, GPI, GSR, GSS, GSTM1, GSTT1,
HAMP, HBA1, HBA2, HBB, HBD, HBE1, HBG1, HBG2, HBS1L, HFE, HK1, HLA-DQA1, HLA-DQB1, HMBS, IFNG, IGFBP3, IL10, IL1A, IL1B, IL1RN, IL33R, IL6, INS, KCNN4, KIF23,
KLF1, LBR, LPIN2, MAN2A1, MBL2, MDFIC, MTHFR, NOS3, NPPB, NT5C3A, PECAM1, PGF, PIEZO1, PIEZO2, PIGA, PIGT, PKLR, PLA2G7, PLAT, PON1, PPP1R15A, RACGAP1, RHCE, SEC23A, SEC23B,
SFTPA1, SLC4A1, SLC4A10, SLC4A11, SLC4A2, SLC4A3, SLC4A4, SLC4A5, SLC4A7, SLC4A8, SLC4A9, SPTA1, SPTB, TERT, TGFB1, THBD, TNF, TPI1, TSLP, VEGFA

Disease: hemolytic anemia
A normocytic anemia that is characterized by the rate of descruction of red blood cells exceeding the rate than they can be made.
Identifier: DOID:583
Parent terms: is a normocytic anemia
Child terms with annotated genes: Rh deficiency syndrome (1); hemolytic-uremic syndrome (20); hemoglobinuria (7); congenital hemolytic anemia (106); autoimmune hemolytic anemia (2)
